Disease: peroxisomal acyl-CoA oxidase deficiency
Species: Rattus norvegicus
Database: Alliance of Genome Resources disease annotations
Description: A peroxisomal disease that is characterized by hypotonia and seizures in the neonatal period and neurological regression in early infancy that has material basis in homozygous mutation in the ACOX1 gene on chromosome 17q25.1.
Identifier: DOID:0050797
Synonyms: ACYL-COA OXIDASE DEFICIENCY; peroxisomal acyl-coenzyme A oxidase; pseudoneonatal adrenoleukodystrophy; straight-chain ACYL-COA oxidase deficiency
Parent terms: is a autosomal recessive disease; is a adrenoleukodystrophy; is a lipid metabolism disorder; is a peroxisomal disease
Evidence codes: IEA electronic annotation

Associated genes (1):
- Acox1 (acyl-CoA oxidase 1): implicated via orthology, IEA based on ACOX1 (Hsa), Acox1 (Mmu)
